# Decreased Mature B Cell Number MP:0008211

Organism: Mus musculus
Source: Enrichr library MGI Mammalian Phenotype Level 4 2024
Set type: genes associated with a phenotype
Resource: http://www.informatics.jax.org/

Genes (85):
- Btk (Bruton agammaglobulinemia tyrosine kinase)
- Nckap1l (NCK associated protein 1 like)
- Cd22 (CD22 antigen)
- Arhgef6 (Rac/Cdc42 guanine nucleotide exchange factor 6)
- Fam110b (family with sequence similarity 110, member B)
- Ptpn2 (protein tyrosine phosphatase, non-receptor type 2)
- Plcg2 (phospholipase C, gamma 2)
- Duoxa2 (dual oxidase maturation factor 2)
- Was (Wiskott-Aldrich syndrome)
- Arhgap17 (Rho GTPase activating protein 17)
- Fas (Fas cell surface death receptor)
- Tnfrsf11a (tumor necrosis factor receptor superfamily, member 11a, NFKB activator)
- Pik3r1 (phosphoinositide-3-kinase regulatory subunit 1)
- Tnfsf11 (tumor necrosis factor (ligand) superfamily, member 11)
- Abl1 (Abl proto-oncogene 1, non-receptor tyrosine kinase)
- Sppl2a (signal peptide peptidase like 2A)
- Lyn (Lyn proto-oncogene, Src family tyrosine kinase)
- Traf3 (TNF receptor-associated factor 3)
- Cxcr2 (C-X-C motif chemokine receptor 2)
- Nbn (nibrin)
- Bad (BCL2-associated agonist of cell death)
- Tnfrsf13c (tumor necrosis factor receptor superfamily, member 13c)
- Vav2 (vav guanine nucleotide exchange factor 2)
- Vav1 (vav guanine nucleotide exchange factor 1)
- Il2rg (interleukin 2 receptor, gamma chain)
- Sytl1 (synaptotagmin-like 1)
- Myb (Myb proto-oncogene, transcription factor)
- Akap9 (A kinase anchor protein 9)
- Dock2 (dedicator of cyto-kinesis 2)
- Msh2 (mutS homolog 2)
- Ptprc (protein tyrosine phosphatase receptor type C)
- Aff1 (AF4/FMR2 family, member 1)
- Pik3cd (phosphatidylinositol-4,5-bisphosphate 3-kinase catalytic subunit delta)
- Dlk1 (delta like non-canonical Notch ligand 1)
- THUMPD3-AS1
- Plcl2 (phospholipase C-like 2)
- Ifng (interferon gamma)
- Polg (polymerase (DNA directed), gamma)
- Ptpn6 (protein tyrosine phosphatase, non-receptor type 6)
- Nfkbia (nuclear factor of kappa light polypeptide gene enhancer in B cells inhibitor, alpha)
- Klhl6 (kelch-like 6)
- Blnk (B cell linker)
- Igkc (immunoglobulin kappa constant)
- Pbx1 (pre B cell leukemia homeobox 1)
- Trp53bp1 (transformation related protein 53 binding protein 1)
- Hax1 (HCLS1 associated X-1)
- Jak3 (Janus kinase 3)
- Cd79b (CD79B antigen)
- Spns2 (SPNS lysolipid transporter 2, sphingosine-1-phosphate)
- Msi2 (musashi RNA-binding protein 2)
- Bcl10 (B cell leukemia/lymphoma 10)
- Ets1 (Ets proto-oncogene 1, transcription factor)
- Bach2 (BTB and CNC homology, basic leucine zipper transcription factor 2)
- Atp11c (ATPase, class VI, type 11C)
- Ptpn22 (protein tyrosine phosphatase, non-receptor type 22 (lymphoid))
- Cd72 (CD72 antigen)
- Prkdc (protein kinase, DNA activated, catalytic polypeptide)
- Ikzf1 (IKAROS family zinc finger 1)
- Bmi1 (Bmi1 proto-oncogene, polycomb ring finger)
- Ifnb1 (interferon beta 1, fibroblast)
- Pou2af1 (POU domain, class 2, associating factor 1)
- Ighm (immunoglobulin heavy constant mu)
- Spi1 (Spi-1 proto-oncogene)
- Nfkb2 (nuclear factor of kappa light polypeptide gene enhancer in B cells 2, p49/p100)
- Rag1 (recombination activating 1)
- Syk (spleen tyrosine kinase)
- Mysm1 (myb-like, SWIRM and MPN domains 1)
- Parvb (parvin, beta)
- Npy1r (neuropeptide Y receptor Y1)
- Cd79a (CD79A antigen (immunoglobulin-associated alpha))
- Pou2f2 (POU domain, class 2, transcription factor 2)
- Foxp1 (forkhead box P1)
- Il7r (interleukin 7 receptor)
- Esr1 (estrogen receptor 1 (alpha))
- Rag2 (recombination activating gene 2)
- Flt3 (FMS-like tyrosine kinase 3)
- Ccdc171 (coiled-coil domain containing 171)
- Bcl2 (B cell leukemia/lymphoma 2)
- Hbs1l (Hbs1-like (S. cerevisiae))
- Cdh17 (cadherin 17)
- Tnfsf13b (tumor necrosis factor (ligand) superfamily, member 13b)
- Elk4 (ETS transcription factor ELK4)
- Ewsr1 (Ewing sarcoma breakpoint region 1)
- Mfng (MFNG O-fucosylpeptide 3-beta-N-acetylglucosaminyltransferase)
- Irf2 (interferon regulatory factor 2)
